# negative regulation of platelet activation

Organism: Rattus norvegicus
Source: Gene Ontology annotations
Aspect: biological process
Evidence codes: ISO sequence orthology; ISS sequence or structural similarity

Any process that decreases the rate or frequency of platelet activation. Platelet activation is a series of progressive, overlapping events triggered by exposure of the platelets to subendothelial tissue.

Genes annotated directly (7):
- Apoe (apolipoprotein E): involved in, ISO
- C1qtnf1 (C1q and TNF related 1): involved in, ISO
- Gp5 (glycoprotein V (platelet)): acts upstream of or within, ISO
- Pdgfa (platelet derived growth factor subunit A): involved in, ISS; ISO
- Pdgfb (platelet derived growth factor subunit B): involved in, ISS; ISO
- Pdgfra (platelet derived growth factor receptor alpha): involved in, ISS; ISO
- Serpine2 (serpin family E member 2): acts upstream of or within, ISO | involved in, ISO

Further genes annotated to more specific terms (9):
Adamts18, Alox12, Cd9, Ceacam1, Prkcd, Prkg1, Sh2b3, Tmx1, Ubash3b

Identifier: GO:0010544
Parent terms: is a regulation of platelet activation; is a negative regulation of blood coagulation; is a negative regulation of cell activation
Regulates: negatively regulates platelet activation
Child terms with annotated genes: negative regulation of platelet aggregation (11)
